PALB2 (Homo sapiens): relations recorded in curated interaction databases

PALB2 interacts with ADGRG2 (HPRD) [PMID 15174051]; ADRA1B (HPRD) [PMID 15174051]; AGA (HPRD) [PMID 15174051]; AHSG (HPRD) [PMID 15174051]; ALB (IntAct/BioGRID/HPRD) [PMID 15174051]; AMPD3 (HPRD) [PMID 15174051]; AP1M1 (HPRD) [PMID 15174051]; AP4E1 (HPRD) [PMID 15174051]; APOA1 (HPRD) [PMID 15174051]; APOA2 (HPRD) [PMID 15174051]; APOA4 (HPRD) [PMID 15174051]; APOC1 (HPRD) [PMID 15174051]; APOC2 (HPRD) [PMID 15174051]; APOC3 (HPRD) [PMID 15174051]; APOE (HPRD) [PMID 15174051]; ATM (HPRD) [PMID 15174051]; ATR (BioGRID) [PMID 28089683]; ATXN7 (BioGRID) [PMID 31685642]; ATXN7L3 (BioGRID) [PMID 31685642]; BBC3 (HPRD) [PMID 15174051]; BCAS3 (IntAct/BioGRID) [PMID 25640309]; BCAS4 (BioGRID) [PMID 25640309]; BRCA1 (IntAct/DIP/BioGRID) [PMID 19268590, 19369211, 19553677, 19584259, 22193777, 22331464 and 13 more]; BRCA2 (IntAct/DIP/BioGRID/HPRD) [PMID 16793542, 17200672, 17420451, 19268590, 19369211, 19553677 and 24 more]; BRD8 (BioGRID) [PMID 24981860].
PALB2 interacts with BRIP1 (IntAct/DIP/BioGRID) [PMID 19369211]; CABLES1 (HPRD) [PMID 15174051]; CAMTA1 (HPRD) [PMID 15174051]; CAPN1 (BioGRID) [PMID 20518497]; CASZ1 (IntAct/BioGRID) [PMID 25640309]; CCL5 (IntAct/BioGRID) [PMID 25640309]; CDC45 (HPRD) [PMID 15174051]; CDCP1 (HPRD) [PMID 15174051]; CEP44 (HPRD) [PMID 15174051]; CFB (HPRD) [PMID 15174051]; CFD (HPRD) [PMID 15174051]; CFH (HPRD) [PMID 15174051]; CHKB (HPRD) [PMID 15174051]; CLCA2 (HPRD) [PMID 15174051]; CNOT1 (HPRD) [PMID 15174051]; CRB1 (HPRD) [PMID 15174051]; CROT (HPRD) [PMID 15174051]; CST3 (HPRD) [PMID 15174051]; CST6 (IntAct/BioGRID) [PMID 25640309]; CTSL (HPRD) [PMID 15174051]; CUL3 (IntAct/DIP/BioGRID) [PMID 26649820]; DCD (HPRD) [PMID 15174051]; DERL1 (HPRD) [PMID 15174051]; DGKG (HPRD) [PMID 15174051]; DICER1 (HPRD) [PMID 15174051].
PALB2 interacts with DIRAS3 (IntAct/BioGRID) [PMID 25640309]; DMD (HPRD) [PMID 15174051]; EMSY (BioGRID) [PMID 24981860]; ENY2 (BioGRID) [PMID 31685642]; ERCC5 (BioGRID) [PMID 26833090]; ERRFI1 (IntAct/BioGRID) [PMID 25640309]; F2 (HPRD) [PMID 15174051]; F7 (HPRD) [PMID 15174051]; FGA (HPRD) [PMID 15174051]; FHIP1B (IntAct) [PMID 34882091]; FN1 (HPRD) [PMID 15174051]; GABBR1 (HPRD) [PMID 15174051]; GARIN5B (HPRD) [PMID 15174051]; GATAD1 (BioGRID) [PMID 24981860]; GCN1 (HPRD) [PMID 15174051]; GFAP (HPRD) [PMID 15174051]; GJC2 (HPRD) [PMID 15174051]; GRAP2 (HPRD) [PMID 15174051]; GREB1 (IntAct/BioGRID) [PMID 25640309]; GSN (HPRD) [PMID 15174051]; H2AX (IntAct/BioGRID) [PMID 22193777, 24485656, 29499138, 32041954]; H2BC10 (IntAct/BioGRID) [PMID 25281560]; H2BC21 (BioGRID) [PMID 22193777]; H2BC3 (BioGRID) [PMID 32041954]; H2BC4 (IntAct/BioGRID) [PMID 25281560].
PALB2 interacts with H2BC6 (IntAct/BioGRID) [PMID 25281560]; H2BC7 (IntAct/BioGRID) [PMID 25281560]; H2BC8 (IntAct/BioGRID) [PMID 25281560]; H3C1 (BioGRID) [PMID 22193777, 32041954]; H3C10 (BioGRID) [PMID 22193777, 32041954]; H3C11 (BioGRID) [PMID 22193777, 32041954]; H3C12 (BioGRID) [PMID 22193777, 32041954]; H3C2 (BioGRID) [PMID 22193777, 32041954]; H3C3 (BioGRID) [PMID 22193777, 32041954]; H3C4 (BioGRID) [PMID 22193777, 32041954]; H3C6 (BioGRID) [PMID 22193777, 32041954]; H3C7 (BioGRID) [PMID 22193777, 32041954]; H3C8 (BioGRID) [PMID 22193777, 32041954]; H4C1 (BioGRID) [PMID 30804502, 32041954]; H4C11 (BioGRID) [PMID 30804502, 32041954]; H4C12 (BioGRID) [PMID 30804502, 32041954]; H4C13 (BioGRID) [PMID 30804502, 32041954]; H4C14 (BioGRID) [PMID 30804502, 32041954]; H4C15 (BioGRID) [PMID 30804502, 32041954]; H4C16 (BioGRID) [PMID 30804502, 32041954]; H4C2 (BioGRID) [PMID 30804502, 32041954]; H4C3 (BioGRID) [PMID 30804502, 32041954]; H4C4 (BioGRID) [PMID 30804502, 32041954]; H4C5 (BioGRID) [PMID 30804502, 32041954]; H4C6 (BioGRID) [PMID 30804502, 32041954].
PALB2 interacts with H4C8 (BioGRID) [PMID 30804502, 32041954]; H4C9 (BioGRID) [PMID 30804502, 32041954]; HDAC1 (BioGRID) [PMID 34709266]; HNRNPC (BioGRID) [PMID 23585894]; HP (HPRD) [PMID 15174051]; HPX (HPRD) [PMID 15174051]; IGDCC4 (HPRD) [PMID 15174051]; IGHG1 (HPRD) [PMID 15174051]; IGKC (HPRD) [PMID 15174051]; IL13RA2 (IntAct/BioGRID) [PMID 25640309]; IL24 (IntAct/BioGRID) [PMID 25640309]; ITGA2 (HPRD) [PMID 15174051]; ITGB5 (HPRD) [PMID 15174051]; ITIH1 (HPRD) [PMID 15174051]; JARID2 (HPRD) [PMID 15174051]; KCNMA1 (HPRD) [PMID 15174051]; KDM1A (BioGRID) [PMID 34709266]; KDM5A (BioGRID) [PMID 24981860]; KDM5C (BioGRID) [PMID 33961781]; KEAP1 (IntAct/DIP/BioGRID) [PMID 22331464, 25016020, 26649820, 28398198, 28416489, 30126895 and 4 more]; KLK3 (HPRD) [PMID 15174051]; KLK6 (IntAct/BioGRID) [PMID 25640309]; KRT1 (HPRD) [PMID 15174051]; KRT10 (HPRD) [PMID 15174051]; KRT13 (HPRD) [PMID 15174051].
PALB2 interacts with KRT14 (HPRD) [PMID 15174051]; KRT16 (HPRD) [PMID 15174051]; KRT5 (HPRD) [PMID 15174051]; KRT6A (HPRD) [PMID 15174051]; KRT6B (HPRD) [PMID 15174051]; KRT9 (HPRD) [PMID 15174051]; LAT (HPRD) [PMID 15174051]; LDB3 (HPRD) [PMID 15174051]; LMNA (IntAct) [PMID 22193777]; LMNB2 (BioGRID) [PMID 33961781]; LRATD2 (IntAct/BioGRID) [PMID 25640309]; LYPD3 (IntAct/BioGRID) [PMID 25640309]; MIA2 (HPRD) [PMID 15174051]; MORF4L1 (IntAct/DIP/BioGRID) [PMID 19553677, 20332121, 21466675, 22038470, 22193777, 22244764 and 9 more]; MORF4L2 (IntAct/BioGRID) [PMID 19553677, 20332121, 21466675, 24981860, 28514442, 33961781]; MOV10 (BioGRID) [PMID 22658674]; MRC2 (IntAct/BioGRID) [PMID 25640309]; MRFAP1 (BioGRID) [PMID 24981860]; MRFAP1L1 (BioGRID) [PMID 24981860]; MRGBP (BioGRID) [PMID 24981860]; MTRF1 (BioGRID) [PMID 33961781]; MYL4 (HPRD) [PMID 15174051]; NAT2 (IntAct/BioGRID) [PMID 25640309]; NCOA3 (HPRD) [PMID 15174051]; NEK4 (IntAct/BioGRID) [PMID 25798074].
PALB2 interacts with NEK7 (BioGRID) [PMID 33961781]; NLRC4 (HPRD) [PMID 15174051]; NPHS1 (HPRD) [PMID 15174051]; OBSL1 (HPRD) [PMID 15174051]; OR2T6 (HPRD) [PMID 15174051]; OR3A2 (HPRD) [PMID 15174051]; OR8D2 (HPRD) [PMID 15174051]; PCDH1 (HPRD) [PMID 15174051]; PCED1B (HPRD) [PMID 15174051]; PCNA (IntAct) [PMID 24485656]; PDE4B (HPRD) [PMID 15174051]; PDS5B (IntAct/BioGRID) [PMID 22293751, 27924011]; PDZRN4 (HPRD) [PMID 15174051]; PEG3 (HPRD) [PMID 15174051]; PF4V1 (HPRD) [PMID 15174051]; PHF12 (BioGRID) [PMID 24981860]; PLA2G4F (HPRD) [PMID 15174051]; PLAG1 (HPRD) [PMID 15174051]; POLH (IntAct/BioGRID) [PMID 24485656]; POLN (BioGRID) [PMID 26269593]; POU6F2 (HPRD) [PMID 15174051]; PPBP (HPRD) [PMID 15174051]; PRDM14 (IntAct/BioGRID) [PMID 25640309]; PRG4 (HPRD) [PMID 15174051]; PRSS3 (HPRD) [PMID 15174051].
PALB2 interacts with QTRT2 (HPRD) [PMID 15174051]; RAD51 (IntAct/DIP/BioGRID) [PMID 16793542, 19369211, 19584259, 20332121, 20871615, 20871616 and 11 more]; RAD51AP1 (IntAct/DIP/BioGRID) [PMID 20871616]; RAD51C (IntAct/BioGRID) [PMID 24141787]; RANBP2 (HPRD) [PMID 15174051]; RANBP3 (HPRD) [PMID 15174051]; RBBP8 (IntAct/DIP/BioGRID) [PMID 19369211]; RCOR1 (BioGRID) [PMID 34709266]; RESF1 (HPRD) [PMID 15174051]; RHOBTB2 (IntAct/BioGRID) [PMID 25640309]; RLF (HPRD) [PMID 15174051]; RNASEH2A (BioGRID) [PMID 30560944]; RNF168 (BioGRID) [PMID 28240985]; RPA1 (IntAct/DIP) [PMID 19369211]; RPA2 (BioGRID) [PMID 25113031]; RPS27A (DIP) [PMID 26649820]; RYR2 (HPRD) [PMID 15174051]; S100A2 (BioGRID) [PMID 33961781]; SACS (HPRD) [PMID 15174051]; SCAF1 (HPRD) [PMID 15174051]; SCN5A (HPRD) [PMID 15174051]; SEC61B (HPRD) [PMID 15174051]; SEMA6C (HPRD) [PMID 15174051]; SERPINB5 (IntAct/BioGRID) [PMID 25640309]; SERPING1 (HPRD) [PMID 15174051].
PALB2 interacts with SETX (HPRD) [PMID 15174051]; SGO2 (HPRD) [PMID 15174051]; SH3BP5 (HPRD) [PMID 15174051]; SIN3B (BioGRID) [PMID 24981860]; SLA2 (HPRD) [PMID 15174051]; SLC1A5 (HPRD) [PMID 15174051]; SLC25A13 (HPRD) [PMID 15174051]; SLC9A8 (HPRD) [PMID 15174051]; SLFN11 (BioGRID) [PMID 33536335]; SNAI1 (IntAct/BioGRID) [PMID 25640309]; SORBS3 (HPRD) [PMID 15174051]; SPAST (HPRD) [PMID 15174051]; SPATA31A7 (HPRD) [PMID 15174051]; SPRTN (BioGRID) [PMID 33567341]; ST13 (HPRD) [PMID 15174051]; SYNE3 (BioGRID) [PMID 34079125]; THRAP3 (HPRD) [PMID 15174051]; THRSP (IntAct/BioGRID) [PMID 25640309]; TIAM1 (HPRD) [PMID 15174051]; TLN2 (HPRD) [PMID 15174051]; TMEM115 (HPRD) [PMID 15174051]; TRAPPC11 (HPRD) [PMID 15174051]; TSC22D1 (HPRD) [PMID 15174051]; TTN (HPRD) [PMID 15174051]; TTPAL (HPRD) [PMID 15174051].
PALB2 interacts with TTR (HPRD) [PMID 15174051]; UBA52 (DIP) [PMID 26649820]; UBB (DIP) [PMID 26649820]; UBC (IntAct/DIP) [PMID 26649820]; USP11 (IntAct/DIP/BioGRID) [PMID 26649820]; USP2 (BioGRID) [PMID 26649820]; USP22 (BioGRID) [PMID 31685642]; VIRMA (BioGRID) [PMID 29507755]; XRCC3 (IntAct/BioGRID) [PMID 24141787]; ZC3H18 (IntAct) [PMID 29298432]; ZNF232 (HPRD) [PMID 15174051]; ZNF292 (HPRD) [PMID 15174051].
PALB2 is in a complex with BRCA1 (IntAct) [PMID 14681455, 19268590, 19369211, 19609323, 28398198, 32185139]; BRCA2 (IntAct) [PMID 14681455, 19268590, 19369211, 19609323, 28398198, 32185139].